Organism: Danio rerio
Source: Alliance of Genome Resources disease annotations
Evidence codes: IEA electronic annotation

Associated genes (1):
- il6 (interleukin 6 (interferon, beta 2)): implicated via orthology, IEA based on IL6 (Hsa)

Further genes annotated to more specific terms (2):
- psmc1a (proteasome 26S subunit, ATPase 1a)
- psmc1b (proteasome 26S subunit, ATPase 1b)

Disease: quadriplegia
Severe or complete loss of motor function in all four limbs which may result from BRAIN DISEASES; SPINAL CORD DISEASES; PERIPHERAL NERVOUS SYSTEM DISEASES; NEUROMUSCULAR DISEASES; or rarely MUSCULAR DISEASES. The locked-in syndrome is characterized by quadriplegia in combination with cranial muscle paralysis. Consciousness is spared and the only retained voluntary motor activity may be limited eye movements. This condition is usually caused by a lesion in the upper BRAIN STEM which injures the descending cortico-spinal and cortico-bulbar tracts.
Identifier: DOID:12835
Synonyms: flaccid quadriplegia; Flaccid Tetraplegia; Paralysis, Spinal, Quadriplegic; Quadriparesis; Quadriplegias; Spastic Quadriplegia
Parent terms: is a central nervous system disease; is a Paralysis
Child terms with annotated genes: neurodevelopmental disorder with poor growth, spastic tetraplegia, and hearing loss (2)
